Organism: Homo sapiens
Source: DisGeNET, all sources
Class: Sign or Symptom

Score 0.3 or more (15):
- ADORA1 (adenosine A1 receptor)
- AGT (angiotensinogen)
- CALCA (calcitonin related polypeptide alpha)
- CCK (cholecystokinin)
- CNR1 (cannabinoid receptor 1)
- DRD1 (dopamine receptor D1)
- DRD2 (dopamine receptor D2)
- FYN (FYN proto-oncogene, Src family tyrosine kinase)
- GCG (glucagon)
- NTS (neurotensin)
- POMC (proopiomelanocortin)
- PRL (prolactin)
- TH (tyrosine hydroxylase)
- TRH (thyrotropin releasing hormone)
- PPP1R1B (protein phosphatase 1 regulatory inhibitor subunit 1B)

Disease: Waxy flexibility
UMLS: C0233612
